SEL1L (Homo sapiens): relations recorded in MSigDB transcription factor motif sets

SEL1L has its expression controlled by ATP12A; NFE2L1; TAL1; TCF3.